Gene set: Tylosis
Species: Homo sapiens
Database: Enrichr library Rare Diseases AutoRIF Gene Lists
Set type: genes associated with a disease
Resource: https://amp.pharm.mssm.edu/geneshot/

Genes (79):
- KRT24 (keratin 24)
- ABO (ABO, alpha 1-3-N-acetylgalactosaminyltransferase and alpha 1-3-galactosyltransferase)
- COIL (coilin)
- TRPV3 (transient receptor potential cation channel subfamily V member 3)
- EVPL (envoplakin)
- HELZ (helicase with zinc finger)
- FCSK (fucose kinase)
- GJB2 (gap junction protein beta 2)
- EGFR (epidermal growth factor receptor)
- KRT17 (keratin 17)
- KRT16 (keratin 16)
- BAG1 (BAG cochaperone 1)
- OCLN (occludin)
- MKI67 (marker of proliferation Ki-67)
- KRT6B (keratin 6B)
- LORICRIN (loricrin cornified envelope precursor protein)
- DNAH9 (dynein axonemal heavy chain 9)
- AANAT (aralkylamine N-acetyltransferase)
- AQP5 (aquaporin 5)
- AREG (amphiregulin)
- KRT81 (keratin 81)
- PLAUR (plasminogen activator, urokinase receptor)
- PGD (phosphogluconate dehydrogenase)
- GCG (glucagon)
- DDOST (dolichyl-diphosphooligosaccharide--protein glycosyltransferase non-catalytic subunit)
- NIPAL4 (NIPA like domain containing 4)
- GAN (gigaxonin)
- IL10 (interleukin 10)
- RHBDF2 (rhomboid 5 homolog 2)
- CYGB (cytoglobin)
- KRT5 (keratin 5)
- GJB6 (gap junction protein beta 6)
- STAT1 (signal transducer and activator of transcription 1)
- PALM (paralemmin)
- TG (thyroglobulin)
- STS (steroid sulfatase)
- REN (renin)
- NODAL (nodal growth differentiation factor)
- IL17A (interleukin 17A)
- DNAH17 (dynein axonemal heavy chain 17)
- NAPB (NSF attachment protein beta)
- STAT3 (signal transducer and activator of transcription 3)
- NPS (neuropeptide S)
- DSG1 (desmoglein 1)
- KRT15 (keratin 15)
- AMT (aminomethyltransferase)
- NFX1 (nuclear transcription factor, X-box binding 1)
- KRT10 (keratin 10)
- DMC1 (DNA meiotic recombinase 1)
- ST6GALNAC1 (ST6 N-acetylgalactosaminide alpha-2,6-sialyltransferase 1)
- KARS1 (lysyl-tRNA synthetase 1)
- CLDN1 (claudin 1)
- MAK (male germ cell associated kinase)
- DSP (desmoplakin)
- IL17C (interleukin 17C)
- SCOC (short coiled-coil protein)
- ITCH (itchy E3 ubiquitin protein ligase)
- MYC (MYC proto-oncogene, bHLH transcription factor)
- KRT9 (keratin 9)
- TK1 (thymidine kinase 1)
- MAL (mal, T cell differentiation protein (MAL blood group))
- SLURP1 (secreted LY6/PLAUR domain containing 1)
- JUP (junction plakoglobin)
- KRT6C (keratin 6C)
- TNF (tumor necrosis factor)
- GJB3 (gap junction protein beta 3)
- SERPINB7 (serpin family B member 7)
- ADAM17 (ADAM metallopeptidase domain 17)
- KRT1 (keratin 1)
- SLPI (secretory leukocyte peptidase inhibitor)
- EP300 (EP300 lysine acetyltransferase)
- PTEN (phosphatase and tensin homolog)
- CSTA (cystatin A)
- RHBDL2 (rhomboid like 2)
- GALR2 (galanin receptor 2)
- HSF4 (heat shock transcription factor 4)
- BAD (BCL2 associated agonist of cell death)
- KRT6A (keratin 6A)
- EGF (epidermal growth factor)
